immunodeficiency 26
Rattus norvegicus, Rat Genome Database disease ontology annotations

A severe combined immunodeficiency characterized by virtually absent peripheral B and T cells but normal numbers of NK cells, complete block in B-cell differentiation, and a defect in slow repair of DNA double-strand breaks in fibroblasts, that has material basis in homozygous or compound heterozygous mutation in the PRKDC gene on chromosome 8q11.21.

Identifier: DOID:0111961
Synonyms: IMD26; immunodeficiency 26 with or without neurologic abnormalities; PRKDC-related condition; SCID due to DNA-PKcs deficiency; severe combined immunodeficiency due to DNA-PKcs deficiency
Parent terms: is a autosomal recessive disease; is a severe combined immunodeficiency; is a Neurologic Manifestations
Evidence codes: ISO sequence orthology

Genes annotated directly (1):
- Prkdc (protein kinase, DNA-activated, catalytic subunit): ISO from OMIM; ISO from ClinVar PMID:16199547
